Organism: Mus musculus
Source: Gene Ontology annotations
Aspect: biological process
Evidence codes: IDA direct assay; IEA electronic annotation; ISO sequence orthology

Genes annotated directly (4):
- Nudt19 (nudix hydrolase 19): involved in, IDA PMID:29378847
- Nudt8 (nudix hydrolase 8): involved in, IDA PMID:31004344
- Acot7 (acyl-CoA thioesterase 7): involved in, IEA; ISO
- Nudt7 (nudix hydrolase 7): involved in, IDA PMID:18799520; IDA PMID:29378847

GO term: medium-chain fatty-acyl-CoA catabolic process
The chemical reactions and pathways resulting in the breakdown of medium-chain fatty-acyl-CoAs, any derivative of coenzyme A in which the sulfhydryl group is in a thioester linkage with a medium-chain fatty-acyl group. A medium-chain fatty acid has an aliphatic tail containing 6 to 12 carbons.
Identifier: GO:0036114
Synonyms: medium-chain fatty-acyl-CoA breakdown; medium-chain fatty-acyl-CoA catabolism; medium-chain fatty-acyl-CoA degradation
Parent terms: is a medium-chain fatty-acyl-CoA metabolic process; is a fatty-acyl-CoA catabolic process
